# Cbfb

Organism: Mus musculus
Source: miEAA, TransmiR Transcription factors precursor

microRNAs (467):
mmu-mir-6997, mmu-mir-12201, mmu-mir-568, mmu-mir-7094-1, mmu-mir-7089, mmu-mir-3473c, mmu-mir-101b, mmu-mir-5615-1, mmu-mir-6915, mmu-mir-3057, mmu-mir-6968, mmu-mir-6932, mmu-mir-7064, mmu-mir-3087, mmu-mir-7648, mmu-mir-7034, mmu-mir-7002, mmu-mir-3077, mmu-mir-7087, mmu-mir-12192, mmu-mir-3066, mmu-mir-8104, mmu-mir-128-2, mmu-mir-872, mmu-mir-7677,
mmu-mir-7022, mmu-mir-7092, mmu-mir-378a, mmu-mir-32, mmu-mir-7009, mmu-mir-1981, mmu-mir-6911, mmu-mir-6902, mmu-mir-6904, mmu-mir-7012, mmu-mir-6988, mmu-mir-181a-2, mmu-mir-7079, mmu-mir-7080, mmu-mir-8101, mmu-mir-693, mmu-mir-12193, mmu-mir-709, mmu-mir-7067, mmu-mir-3547, mmu-mir-3100, mmu-mir-6908, mmu-mir-7086, mmu-mir-92a-1, mmu-mir-142a,
mmu-mir-7660, mmu-mir-505, mmu-mir-6952, mmu-let-7f-2, mmu-mir-23b, mmu-mir-7016, mmu-mir-7b, mmu-mir-1964, mmu-mir-6371, mmu-mir-6930, mmu-mir-6951, mmu-mir-491, mmu-mir-103-1, mmu-mir-5618, mmu-mir-8120, mmu-mir-6992, mmu-mir-1190, mmu-mir-3092, mmu-mir-6924, mmu-mir-3061, mmu-mir-5130, mmu-mir-6977, mmu-mir-93, mmu-mir-1930, mmu-mir-17,
mmu-mir-27b, mmu-mir-697, mmu-mir-107, mmu-mir-6387, mmu-mir-7042, mmu-mir-1892, mmu-mir-6987, mmu-mir-342, mmu-mir-1929, mmu-mir-7020, mmu-mir-6391, mmu-mir-3103, mmu-mir-195a, mmu-mir-301a, mmu-mir-1943, mmu-mir-144, mmu-mir-7015, mmu-mir-6905, mmu-mir-497a, mmu-mir-6898, mmu-mir-1960, mmu-mir-6537, mmu-mir-7078, mmu-mir-7026, mmu-mir-6916,
mmu-mir-6900, mmu-mir-3473g, mmu-mir-8105, mmu-mir-126a, mmu-mir-7053, mmu-mir-7051, mmu-mir-3076, mmu-mir-15a, mmu-mir-6481, mmu-mir-7036b, mmu-mir-5133, mmu-mir-687, mmu-mir-8115, mmu-mir-6937, mmu-mir-3069, mmu-mir-7666, mmu-mir-6409, mmu-mir-7041, mmu-mir-497b, mmu-mir-15b, mmu-mir-6958, mmu-mir-7058, mmu-mir-6925, mmu-mir-1947, mmu-mir-5136,
mmu-mir-7035, mmu-mir-423, mmu-mir-451a, mmu-mir-7003, mmu-mir-7077, mmu-mir-7029, mmu-mir-146b, mmu-mir-7220, mmu-mir-5128, mmu-mir-181c, mmu-mir-6541, mmu-mir-7054, mmu-mir-721, mmu-mir-7024, mmu-mir-7046, mmu-mir-1843a, mmu-mir-6407, mmu-mir-7655, mmu-mir-7073, mmu-mir-140, mmu-mir-5131, mmu-mir-449a, mmu-mir-26a-1, mmu-mir-7687, mmu-mir-6957,
mmu-mir-7049, mmu-mir-30e, mmu-mir-6998, mmu-mir-12191, mmu-mir-6929, mmu-mir-103-2, mmu-mir-3473d, mmu-mir-1933, mmu-mir-762, mmu-mir-5622, mmu-mir-25, mmu-mir-6955, mmu-mir-12187, mmu-mir-6928, mmu-mir-5113, mmu-mir-3102, mmu-mir-3473e, mmu-mir-7237, mmu-mir-6946, mmu-mir-1967, mmu-mir-145b, mmu-mir-331, mmu-mir-7023, mmu-mir-6896, mmu-mir-12188,
mmu-mir-6975, mmu-mir-6964, mmu-mir-6973a, mmu-mir-5101, mmu-mir-6926, mmu-mir-5625, mmu-mir-6376, mmu-mir-7036a, mmu-mir-6982, mmu-mir-6399, mmu-mir-7688, mmu-mir-3971, mmu-mir-186, mmu-mir-7670, mmu-mir-3474, mmu-mir-7672, mmu-mir-1956, mmu-mir-7231, mmu-mir-1306, mmu-mir-6961, mmu-mir-3618, mmu-mir-6956, mmu-mir-3098, mmu-mir-466q, mmu-mir-7674,
mmu-mir-7683, mmu-mir-3473f, mmu-mir-1955, mmu-mir-8116, mmu-mir-6999, mmu-mir-7055, mmu-mir-449c, mmu-mir-6914, mmu-mir-877, mmu-mir-207, mmu-mir-7668, mmu-mir-1970b, mmu-mir-3569, mmu-mir-7048, mmu-mir-761, mmu-mir-219a-1, mmu-mir-7578, mmu-mir-7665, mmu-mir-7031, mmu-mir-7037, mmu-mir-7090, mmu-mir-181d, mmu-mir-20a, mmu-mir-345, mmu-mir-151,
mmu-mir-3960, mmu-mir-7227, mmu-mir-7212, mmu-mir-3084-2, mmu-mir-449b, mmu-mir-7060, mmu-mir-8107, mmu-mir-7669, mmu-mir-8103, mmu-mir-6936, mmu-mir-7682, mmu-mir-671, mmu-let-7g, mmu-mir-6769b, mmu-mir-546, mmu-mir-126b, mmu-mir-7233, mmu-mir-7646, mmu-mir-5619, mmu-mir-148a, mmu-mir-5046, mmu-mir-1934, mmu-mir-7059, mmu-mir-7068, mmu-mir-6970,
mmu-mir-7007, mmu-mir-1198, mmu-mir-19a, mmu-mir-3060, mmu-mir-1958, mmu-mir-6921, mmu-mir-150, mmu-mir-6979, mmu-mir-3082, mmu-mir-6976, mmu-mir-664, mmu-mir-6942, mmu-mir-6359, mmu-mir-7027, mmu-mir-5103, mmu-mir-8099-1, mmu-mir-5132, mmu-mir-148b, mmu-mir-6991, mmu-mir-132, mmu-mir-22, mmu-mir-8119, mmu-mir-26b, mmu-mir-7119, mmu-mir-6971,
mmu-mir-8112, mmu-mir-12199, mmu-mir-7658, mmu-mir-155, mmu-mir-7013, mmu-mir-7085, mmu-mir-6967-1, mmu-mir-5104b, mmu-mir-6986, mmu-let-7i, mmu-mir-2861, mmu-mir-6922, mmu-mir-6345, mmu-mir-8093, mmu-mir-6959, mmu-mir-5112, mmu-mir-704, mmu-mir-16-2, mmu-mir-7063, mmu-mir-30c-1, mmu-mir-7008, mmu-mir-1966, mmu-mir-3068, mmu-mir-5621, mmu-mir-6990,
mmu-mir-6516, mmu-mir-7675, mmu-mir-8106, mmu-mir-706, mmu-mir-6996, mmu-mir-19b-1, mmu-mir-106b, mmu-mir-26a-2, mmu-mir-339, mmu-mir-7030, mmu-mir-3086, mmu-mir-7033, mmu-mir-425, mmu-mir-7011, mmu-mir-6954, mmu-mir-7069, mmu-mir-6995, mmu-mir-6374, mmu-mir-6897, mmu-mir-8114, mmu-mir-6347, mmu-mir-6931, mmu-mir-12180, mmu-mir-8096, mmu-mir-7021,
mmu-mir-8092, mmu-mir-7019, mmu-mir-719, mmu-mir-3572, mmu-mir-3101, mmu-mir-7028, mmu-mir-128-1, mmu-mir-1946b, mmu-mir-8111, mmu-mir-7661, mmu-mir-7219, mmu-mir-1839, mmu-mir-1192, mmu-mir-1938, mmu-mir-219c, mmu-mir-212, mmu-mir-7656, mmu-mir-7065, mmu-mir-3112, mmu-mir-6947, mmu-mir-185, mmu-mir-1249, mmu-mir-1843b, mmu-mir-7088, mmu-mir-326,
mmu-mir-6910, mmu-mir-6935, mmu-mir-3062, mmu-mir-7116, mmu-mir-1936, mmu-mir-1896, mmu-mir-3064, mmu-mir-3084-1, mmu-mir-6918, mmu-mir-3113, mmu-mir-3091, mmu-mir-8102, mmu-mir-6994, mmu-mir-1931, mmu-mir-1982, mmu-mir-33, mmu-mir-5620, mmu-mir-8118, mmu-mir-3535, mmu-mir-3075, mmu-mir-7017, mmu-mir-7038, mmu-mir-9769, mmu-mir-6978, mmu-mir-1904,
mmu-mir-5100, mmu-mir-16-1, mmu-mir-5122, mmu-mir-101c, mmu-mir-6546, mmu-mir-7654, mmu-mir-8113, mmu-mir-6966, mmu-mir-6933, mmu-mir-6967-2, mmu-mir-8098, mmu-mir-5134, mmu-mir-7a-1, mmu-mir-1894, mmu-mir-6993, mmu-mir-1902, mmu-mir-12202, mmu-mir-12197, mmu-mir-7061, mmu-mir-8109, mmu-mir-18a, mmu-mir-700, mmu-mir-12185, mmu-mir-6945, mmu-mir-1945,
mmu-mir-5623, mmu-mir-181b-2, mmu-mir-707, mmu-mir-7006, mmu-mir-8097, mmu-mir-7091, mmu-mir-7014, mmu-mir-6965, mmu-mir-8108, mmu-mir-3083b, mmu-mir-6960, mmu-mir-6912, mmu-mir-702, mmu-mir-6920, mmu-mir-1291, mmu-mir-7671, mmu-mir-5121, mmu-mir-1927, mmu-mir-12181, mmu-mir-484, mmu-mir-6943, mmu-mir-8094, mmu-mir-5627, mmu-mir-6369, mmu-mir-1898,
mmu-mir-7663, mmu-mir-1970c, mmu-mir-98, mmu-mir-12186, mmu-mir-686, mmu-mir-6913, mmu-mir-744, mmu-mir-191, mmu-mir-1950, mmu-mir-3968, mmu-mir-718, mmu-mir-6236, mmu-mir-1951, mmu-mir-6899, mmu-mir-7115, mmu-mir-5098, mmu-mir-6927, mmu-mir-5125, mmu-mir-698, mmu-mir-6984, mmu-mir-7039, mmu-mir-7081, mmu-mir-5123, mmu-mir-7647, mmu-mir-320,
mmu-mir-7082, mmu-mir-6907, mmu-mir-7075, mmu-mir-6418, mmu-mir-28a, mmu-mir-5135, mmu-mir-3094, mmu-mir-1893, mmu-mir-210, mmu-mir-6948, mmu-mir-760, mmu-mir-343, mmu-mir-695, mmu-mir-24-1, mmu-mir-7650, mmu-mir-7052, mmu-mir-92b
